Organism: Homo sapiens
Source: DisGeNET, curated associations
Class: Neoplastic Process

Associated genes (4):
- CDK4 (cyclin dependent kinase 4): score 0.30; CTD; 1 papers
- CDK6 (cyclin dependent kinase 6): score 0.30; CTD; 1 papers
- CDKN2A (cyclin dependent kinase inhibitor 2A): score 0.30; CTD; 1 papers
- PPM1D (protein phosphatase, Mg2+/Mn2+ dependent 1D): score 0.30; CTD; 1 papers

Disease: Brain Stem Neoplasms
UMLS: C0677866
